Compounds and their targets, Probes & Drugs
Organism: Homo sapiens
Each line gives the genes, then the name.

CA2 (biochemical pActivity 5.15) -> N-(1-benzofuran-3-ylmethyl)sulfamide
CA2 (biochemical pActivity 5.18); CA12 (biochemical pActivity 5.48); CA9 (biochemical pActivity 7.03) -> PD217020
CA2 (biochemical pActivity 5.22); CA1 (biochemical pActivity 4.4) -> Methyl sulfamate
CA2 (biochemical pActivity 5.3); CA1 (biochemical pActivity 7.85) -> PD129792
CA2 (biochemical pActivity 5.32); CA1 (biochemical pActivity 5.0); CA9 (biochemical pActivity 5.06) -> PD179904
CA2 (biochemical pActivity 5.39); CA1 (biochemical pActivity 4.03) -> Di(2,6-dimethylphenol)
CA2 (biochemical pActivity 5.43) -> PD187122
CA2 (biochemical pActivity 5.44); CA5A (biochemical pActivity 5.07) -> PD182356
CA2 (biochemical pActivity 5.45); CA1 (biochemical pActivity 5.42) -> Methyl anisate
CA2 (biochemical pActivity 5.55); MAP2K1 (biochemical pActivity 7.43) -> PD083281
CA2 (biochemical pActivity 5.66) -> O-Toluenesulfonamide
CA2 (biochemical pActivity 5.66); MAP2K1 (biochemical pActivity 7.66) -> PD082452
CA2 (biochemical pActivity 5.73); CA1 (biochemical pActivity 4.42) -> Dipropofol
CA2 (biochemical pActivity 5.79); ACHE (biochemical pActivity 4.9); CA1 (biochemical pActivity 5.91) -> PD181841
CA2 (biochemical pActivity 5.85) -> PD177926
CA2 (biochemical pActivity 5.86); CA1 (biochemical pActivity 5.08) -> PD181799
CA2 (biochemical pActivity 6.0); CA1 (biochemical pActivity 7.75) -> PD182294
CA2 (biochemical pActivity 6.02); CA1 (biochemical pActivity 5.38) -> PD182541
CA2 (biochemical pActivity 6.05) -> Toluol-3-sulfonamide
CA2 (biochemical pActivity 6.12); CA1 (biochemical pActivity 5.43) -> Propyl sulfamate
CA2 (biochemical pActivity 6.14) -> PD217931
CA2 (biochemical pActivity 6.16); MAP2K1 (biochemical pActivity 7.75) -> PD082488
CA2 (biochemical pActivity 6.19); CA9 (biochemical pActivity 7.21) -> PD188543
CA2 (biochemical pActivity 6.25); CA9 (biochemical pActivity 6.28); CA1 (biochemical pActivity 4.78) -> PD188524
CA2 (biochemical pActivity 6.28); CA9 (biochemical pActivity 5.93) -> PD180527
CA2 (biochemical pActivity 6.29) -> PD180190
CA2 (biochemical pActivity 6.35); CA1 (biochemical pActivity 6.32) -> N-Hydroxy-4-methoxybenzamide
CA2 (biochemical pActivity 6.39); CA5A (biochemical pActivity 6.11) -> PD181490
CA2 (biochemical pActivity 6.42) -> PD144771
CA2 (biochemical pActivity 6.46); CA1 (biochemical pActivity 5.13) -> PD186605
CA2 (biochemical pActivity 6.52); CA1 (biochemical pActivity 4.55); CA12 (biochemical pActivity 7.96) -> PD181882
CA2 (biochemical pActivity 6.52); CA9 (biochemical pActivity 5.66) -> SUCRALOSE
CA2 (biochemical pActivity 6.54); CA1 (biochemical pActivity 4.43) -> Di(2,6-di-t-butylphenol)
CA2 (biochemical pActivity 6.54); CA9 (biochemical pActivity 6.6); STS (biochemical pActivity 6.0) -> PD180444
CA2 (biochemical pActivity 6.55) -> PD188545
CA2 (biochemical pActivity 6.59); CA1 (biochemical pActivity 6.12); CA9 (biochemical pActivity 6.61) -> PD217861
CA2 (biochemical pActivity 6.6); CA5A (biochemical pActivity 4.35) -> PD182989
CA2 (biochemical pActivity 6.61) -> PD007113
CA2 (biochemical pActivity 6.63) -> PD179913
CA2 (biochemical pActivity 6.7) -> PD181776
